Organism: Homo sapiens
Source: Gene Ontology annotations
Aspect: molecular function
Evidence codes: IDA direct assay; IEA electronic annotation; TAS traceable author statement

Genes annotated directly (2):
- ADRB3 (adrenoceptor beta 3): enables, IDA PMID:15123695; IEA
- ADRB1 (adrenoceptor beta 1): enables, TAS PMID:8892658

Further genes annotated to more specific terms (2):
ADRB2, GPR88

GO term: beta-adrenergic receptor activity
Combining with epinephrine or norepinephrine to initiate a change in cell activity via activation of a G protein, with pharmacological characteristics of beta-adrenergic receptors; the activity involves transmitting the signal to the Gs alpha subunit of a heterotrimeric G protein.
Identifier: GO:0004939
Synonyms: beta adrenoceptor
Parent terms: is a adrenergic receptor activity
Child terms with annotated genes: beta1-adrenergic receptor activity (1); beta2-adrenergic receptor activity (2); beta3-adrenergic receptor activity (1)
